Gene list: GOBP_GTP_BIOSYNTHETIC_PROCESS
Species: Mus musculus
Database: MSigDB 2026.2.Mm, GO biological process
Description: GTP biosynthetic process
Exact source: GO:0006183

Members (11):
- Impdh1 (inosine monophosphate dehydrogenase 1)
- Impdh2 (inosine monophosphate dehydrogenase 2)
- Nme1 (NME/NM23 nucleoside diphosphate kinase 1)
- Nme2 (NME/NM23 nucleoside diphosphate kinase 2)
- Nme3 (NME/NM23 nucleoside diphosphate kinase 3)
- Nme4 (NME/NM23 nucleoside diphosphate kinase 4)
- Nme5 (NME/NM23 family member 5)
- Nme6 (NME/NM23 nucleoside diphosphate kinase 6)
- Nme7 (NME/NM23 family member 7)
- Nme9 (NME/NM23 family member 9)
- Pnp (purine-nucleoside phosphorylase)
